# Myhre School syndrome

Organism: Homo sapiens
Source: Enrichr library Rare Diseases AutoRIF ARCHS4 Predictions
Set type: genes associated with a disease
Resource: https://amp.pharm.mssm.edu/geneshot/

Genes (200):
ABRA, AC013461.1, ACTA1, ACTN2, ACTN3, ADPRHL1, ADSS1, AGL, ALPK2, ALPK3, AMPD1, ANKRD2, ANKRD23, APOBEC2, ARHGAP31, ART1, ART3, ASB10, ASB11, ASB2, ATP2A1, ATP2A2, BIN1, C10orf71, CA3,
CACNA1S, CACNG1, CAND2, CAP2, CASQ1, CASQ2, CAVIN4, CH17-472G23.4, CKM, CKMT2, CLIC5, CMYA5, COQ8A, CORO6, COX6A2, CSF1R, CSRP3, CTNNA3, DCAF6, DES, DHRS7C, DMD, DUSP13B, DUSP29, EMILIN2,
ENO3, FABP3, FBP2, FBXO32, FBXO40, FHL1, FHL3, FILIP1, FITM1, FXYD1, FYCO1, GPD1L, HHATL, HIPK3, HJV, HRC, HSPB2-C11orf52, HSPB6, HSPB7, HSPB8, ITGA7, JPH2, KBTBD12, KCNJ12, KCTD12,
KIF13A, KIF1C, KLHL31, KLHL38, KLHL40, KLHL41, LAMA2, LDB3, LDHD, LMOD2, LRRC14B, LRRC2, LRRC39, MB, MFN2, MLIP, MYADML2, MYBPC1, MYBPC2, MYBPC3, MYF6, MYH1, MYH2, MYH7, MYL1,
MYL2, MYL3, MYLK2, MYO18A, MYO18B, MYOM1, MYOM2, MYOM3, MYOT, MYOZ1, MYOZ2, MYPN, NEB, NEBL, NMRK2, NPY6RP, NRAP, NT5C1A, OBSCN, OGDH, PACSIN3, PDE4DIP, PDLIM3, PDLIM5, PEBP4,
PERM1, PFKM, PGAM2, PGM1, PGM5, PLN, PLPP7, POPDC2, PPDPFL, PPP1R12B, PPP1R3A, PPP1R3C, PRKAA2, PRKACA, PROB1, PTP4A3, PYGM, RBM24, RHOQ, RP11-766F14.2, RPL3L, RPL7P3, SAMD4A, SCN4A, SEMA6C,
SGCA, SGCG, SH3BGR, SHISA4, SLC25A4, SLC41A1, SLN, SMCO1, SMPX, SMTNL1, SMTNL2, SMYD1, SNTA1, SORBS1, SPEG, SRL, STAC3, STYXL2, SVIL, SYNM, SYNPO, SYNPO2L, SYPL2, TACC2, TCAP,
TCEA3, TECRL, TMEM38A, TMOD4, TNNC1, TNNC2, TNNI2, TNNT1, TNNT3, TNS1, TPM2, TRDN, TRIM54, TRIM63, TTN, TXLNB, UBR3, UCP3, UNC45B, USP13, WI2-1896O14.1, XIRP1, XIRP2, ZBTB47, ZYG11B
